Organism: Bos taurus
Source: Gene Ontology annotations
Aspect: biological process
Evidence codes: IDA direct assay; ISS sequence or structural similarity

Genes annotated directly (1):
- ADCYAP1 (adenylate cyclase activating polypeptide 1): involved in, IDA PMID:23800469

Genes annotated directly: involved in, ISS (8):
BCAR3 RACK1 RAP1A RAPGEF2 RGP1 RGS10 RGS16 TBC1D2

Further genes annotated to more specific terms (2):
TBC1D7, ABR

GO term: positive regulation of GTPase activity
Any process that activates or increases the activity of a GTPase.
Identifier: GO:0043547
Synonyms: up regulation of GTPase activity; up-regulation of GTPase activity; upregulation of GTPase activity
Parent terms: is a regulation of GTPase activity; is a positive regulation of hydrolase activity
Child terms with annotated genes: activation of GTPase activity (2)
